Organism: Mus musculus
Source: miEAA, TransmiR Transcription factors precursor

microRNAs (531):
mmu-let-7e, mmu-let-7g, mmu-let-7i, mmu-mir-101a, mmu-mir-101b, mmu-mir-101c, mmu-mir-103-1, mmu-mir-103-2, mmu-mir-107, mmu-mir-10b, mmu-mir-1190, mmu-mir-1191b, mmu-mir-1192, mmu-mir-1197, mmu-mir-1199, mmu-mir-12179, mmu-mir-12180, mmu-mir-12181, mmu-mir-12185, mmu-mir-12186, mmu-mir-12188, mmu-mir-12191, mmu-mir-12192, mmu-mir-12193, mmu-mir-12194,
mmu-mir-12197, mmu-mir-12200, mmu-mir-12201, mmu-mir-12202, mmu-mir-12203, mmu-mir-1224, mmu-mir-1231, mmu-mir-124-1, mmu-mir-124-2, mmu-mir-124-3, mmu-mir-1247, mmu-mir-1249, mmu-mir-125a, mmu-mir-126a, mmu-mir-1271, mmu-mir-128-1, mmu-mir-128-2, mmu-mir-1291, mmu-mir-1306, mmu-mir-132, mmu-mir-133a-2, mmu-mir-135a-2, mmu-mir-135b, mmu-mir-139, mmu-mir-140,
mmu-mir-148a, mmu-mir-149, mmu-mir-151, mmu-mir-152, mmu-mir-153, mmu-mir-15a, mmu-mir-15b, mmu-mir-16-1, mmu-mir-16-2, mmu-mir-1668, mmu-mir-17, mmu-mir-182, mmu-mir-183, mmu-mir-1843a, mmu-mir-1843b, mmu-mir-185, mmu-mir-186, mmu-mir-187, mmu-mir-188, mmu-mir-1892, mmu-mir-1893, mmu-mir-1895, mmu-mir-1898, mmu-mir-18a, mmu-mir-1900,
mmu-mir-1903, mmu-mir-1904, mmu-mir-1907, mmu-mir-1927, mmu-mir-1929, mmu-mir-1930, mmu-mir-1931, mmu-mir-1932, mmu-mir-1933, mmu-mir-1934, mmu-mir-1936, mmu-mir-1938, mmu-mir-193a, mmu-mir-193b, mmu-mir-1942, mmu-mir-1943, mmu-mir-1946b, mmu-mir-1947, mmu-mir-1948, mmu-mir-1950, mmu-mir-1955, mmu-mir-1962, mmu-mir-1966, mmu-mir-1967, mmu-mir-1968,
mmu-mir-196b, mmu-mir-1970c, mmu-mir-1981, mmu-mir-1982, mmu-mir-19a, mmu-mir-19b-1, mmu-mir-1a-1, mmu-mir-1b, mmu-mir-203, mmu-mir-203b, mmu-mir-207, mmu-mir-20a, mmu-mir-210, mmu-mir-212, mmu-mir-2137, mmu-mir-218-1, mmu-mir-218-2, mmu-mir-219a-1, mmu-mir-219a-2, mmu-mir-219b, mmu-mir-219c, mmu-mir-21b, mmu-mir-23b, mmu-mir-24-1, mmu-mir-26a-1,
mmu-mir-26b, mmu-mir-27b, mmu-mir-2861, mmu-mir-28a, mmu-mir-299a, mmu-mir-3057, mmu-mir-3058, mmu-mir-3060, mmu-mir-3063, mmu-mir-3064, mmu-mir-3065, mmu-mir-3067, mmu-mir-3068, mmu-mir-3069, mmu-mir-3075, mmu-mir-3076, mmu-mir-3077, mmu-mir-3078, mmu-mir-3080, mmu-mir-3081, mmu-mir-3082, mmu-mir-3083, mmu-mir-3083b, mmu-mir-3084-2, mmu-mir-3086,
mmu-mir-3087, mmu-mir-3089, mmu-mir-3091, mmu-mir-3092, mmu-mir-3094, mmu-mir-3095, mmu-mir-3097, mmu-mir-30c-1, mmu-mir-30e, mmu-mir-3101, mmu-mir-3103, mmu-mir-3104, mmu-mir-3106, mmu-mir-3108, mmu-mir-3109, mmu-mir-3112, mmu-mir-32, mmu-mir-320, mmu-mir-322, mmu-mir-323, mmu-mir-326, mmu-mir-329, mmu-mir-33, mmu-mir-330, mmu-mir-331,
mmu-mir-335, mmu-mir-338, mmu-mir-339, mmu-mir-340, mmu-mir-342, mmu-mir-343, mmu-mir-345, mmu-mir-346, mmu-mir-3471-1, mmu-mir-3473a, mmu-mir-3473c, mmu-mir-3473e, mmu-mir-3473f, mmu-mir-3474, mmu-mir-34b, mmu-mir-34c, mmu-mir-351, mmu-mir-3535, mmu-mir-3547, mmu-mir-3569, mmu-mir-3572, mmu-mir-3618, mmu-mir-362, mmu-mir-375, mmu-mir-378a,
mmu-mir-379, mmu-mir-380, mmu-mir-3960, mmu-mir-3971, mmu-mir-411, mmu-mir-449a, mmu-mir-449b, mmu-mir-449c, mmu-mir-455, mmu-mir-466q, mmu-mir-483, mmu-mir-486a, mmu-mir-486b, mmu-mir-491, mmu-mir-497b, mmu-mir-500, mmu-mir-501, mmu-mir-503, mmu-mir-504, mmu-mir-5046, mmu-mir-505, mmu-mir-5099, mmu-mir-5100, mmu-mir-5101, mmu-mir-5104b,
mmu-mir-5113, mmu-mir-5121, mmu-mir-5123, mmu-mir-5125, mmu-mir-5126, mmu-mir-5129, mmu-mir-5130, mmu-mir-5131, mmu-mir-5132, mmu-mir-5133, mmu-mir-5134, mmu-mir-5135, mmu-mir-5136, mmu-mir-532, mmu-mir-551b, mmu-mir-5615-1, mmu-mir-5616, mmu-mir-5617, mmu-mir-5618, mmu-mir-5619, mmu-mir-5620, mmu-mir-5621, mmu-mir-5623, mmu-mir-5624, mmu-mir-5627,
mmu-mir-5709, mmu-mir-5710, mmu-mir-574, mmu-mir-592, mmu-mir-598, mmu-mir-6236, mmu-mir-6241, mmu-mir-6339, mmu-mir-6345, mmu-mir-6353, mmu-mir-6369, mmu-mir-6371, mmu-mir-6374, mmu-mir-6384, mmu-mir-6387, mmu-mir-6391, mmu-mir-6394, mmu-mir-6399, mmu-mir-6400, mmu-mir-6402, mmu-mir-6403, mmu-mir-6405, mmu-mir-6407, mmu-mir-6418, mmu-mir-6420,
mmu-mir-652, mmu-mir-6538, mmu-mir-6539, mmu-mir-6541, mmu-mir-6546, mmu-mir-664, mmu-mir-671, mmu-mir-6769b, mmu-mir-681, mmu-mir-687, mmu-mir-6896, mmu-mir-6897, mmu-mir-6898, mmu-mir-6899, mmu-mir-6900, mmu-mir-6901, mmu-mir-6902, mmu-mir-6904, mmu-mir-6906, mmu-mir-6907, mmu-mir-6908, mmu-mir-6909, mmu-mir-691, mmu-mir-6910, mmu-mir-6911,
mmu-mir-6912, mmu-mir-6914, mmu-mir-6915, mmu-mir-6916, mmu-mir-6917, mmu-mir-6919, mmu-mir-692-2, mmu-mir-6920, mmu-mir-6921, mmu-mir-6922, mmu-mir-6925, mmu-mir-6926, mmu-mir-6927, mmu-mir-6928, mmu-mir-6929, mmu-mir-693, mmu-mir-6930, mmu-mir-6931, mmu-mir-6932, mmu-mir-6933, mmu-mir-6934, mmu-mir-6935, mmu-mir-6936, mmu-mir-6937, mmu-mir-6938,
mmu-mir-6939, mmu-mir-694, mmu-mir-6940, mmu-mir-6943, mmu-mir-6944, mmu-mir-6945, mmu-mir-6948, mmu-mir-6951, mmu-mir-6952, mmu-mir-6953, mmu-mir-6954, mmu-mir-6955, mmu-mir-6956, mmu-mir-6958, mmu-mir-6959, mmu-mir-6962, mmu-mir-6963, mmu-mir-6964, mmu-mir-6965, mmu-mir-6966, mmu-mir-6967-1, mmu-mir-6967-2, mmu-mir-6968, mmu-mir-6970, mmu-mir-6971,
mmu-mir-6973b, mmu-mir-6975, mmu-mir-6976, mmu-mir-6977, mmu-mir-6979, mmu-mir-6980, mmu-mir-6981, mmu-mir-6986, mmu-mir-6987, mmu-mir-6988, mmu-mir-6989, mmu-mir-6990, mmu-mir-6991, mmu-mir-6993, mmu-mir-6994, mmu-mir-6995, mmu-mir-6996, mmu-mir-6997, mmu-mir-6998, mmu-mir-6999, mmu-mir-700, mmu-mir-7000, mmu-mir-7003, mmu-mir-7004, mmu-mir-7005,
mmu-mir-7006, mmu-mir-7008, mmu-mir-701, mmu-mir-7011, mmu-mir-7012, mmu-mir-7013, mmu-mir-7015, mmu-mir-7016, mmu-mir-7017, mmu-mir-7018, mmu-mir-7019, mmu-mir-702, mmu-mir-7021, mmu-mir-7022, mmu-mir-7023, mmu-mir-7024, mmu-mir-7026, mmu-mir-7027, mmu-mir-7028, mmu-mir-7029, mmu-mir-7030, mmu-mir-7031, mmu-mir-7032, mmu-mir-7033, mmu-mir-7034,
mmu-mir-7036a, mmu-mir-7036b, mmu-mir-7037, mmu-mir-7038, mmu-mir-7039, mmu-mir-704, mmu-mir-7040, mmu-mir-7041, mmu-mir-7042, mmu-mir-7044, mmu-mir-7045, mmu-mir-7047, mmu-mir-7048, mmu-mir-7049, mmu-mir-705, mmu-mir-7053, mmu-mir-7054, mmu-mir-7055, mmu-mir-7056, mmu-mir-7057, mmu-mir-706, mmu-mir-7061, mmu-mir-7063, mmu-mir-7065, mmu-mir-7067,
mmu-mir-7068, mmu-mir-707, mmu-mir-7071, mmu-mir-7072, mmu-mir-7073, mmu-mir-7074, mmu-mir-7075, mmu-mir-7077, mmu-mir-7078, mmu-mir-7079, mmu-mir-708, mmu-mir-7080, mmu-mir-7081, mmu-mir-7082, mmu-mir-7083, mmu-mir-7084, mmu-mir-7087, mmu-mir-7088, mmu-mir-7089, mmu-mir-709, mmu-mir-7090, mmu-mir-7092, mmu-mir-7115, mmu-mir-7117, mmu-mir-7118,
mmu-mir-717, mmu-mir-718, mmu-mir-719, mmu-mir-721, mmu-mir-7212, mmu-mir-7213, mmu-mir-7219, mmu-mir-7225, mmu-mir-7226, mmu-mir-7231, mmu-mir-7235, mmu-mir-7236, mmu-mir-7237, mmu-mir-7239, mmu-mir-7240, mmu-mir-7243, mmu-mir-744, mmu-mir-7578, mmu-mir-758, mmu-mir-760, mmu-mir-761, mmu-mir-762, mmu-mir-7647, mmu-mir-7648, mmu-mir-7650,
mmu-mir-7653, mmu-mir-7654, mmu-mir-7655, mmu-mir-7657, mmu-mir-7658, mmu-mir-7659, mmu-mir-7660, mmu-mir-7662, mmu-mir-7663, mmu-mir-7664, mmu-mir-7666, mmu-mir-7667, mmu-mir-7668, mmu-mir-7669, mmu-mir-7670, mmu-mir-7672, mmu-mir-7674, mmu-mir-7675, mmu-mir-7677, mmu-mir-7682, mmu-mir-7687, mmu-mir-7688, mmu-mir-7a-1, mmu-mir-804, mmu-mir-8092,
mmu-mir-8093, mmu-mir-8094, mmu-mir-8095, mmu-mir-8097, mmu-mir-8098, mmu-mir-8100, mmu-mir-8101, mmu-mir-8102, mmu-mir-8104, mmu-mir-8106, mmu-mir-8107, mmu-mir-8108, mmu-mir-8109, mmu-mir-8111, mmu-mir-8112, mmu-mir-8114, mmu-mir-8116, mmu-mir-8118, mmu-mir-8120, mmu-mir-873a, mmu-mir-876, mmu-mir-877, mmu-mir-879, mmu-mir-9-2, mmu-mir-9-3,
mmu-mir-92a-1, mmu-mir-935, mmu-mir-96, mmu-mir-9768, mmu-mir-99b, mmu-mir-9b-3

microRNA set: Ino80
